Organism: Drosophila melanogaster
Source: TFLink, small- and large-scale evidence

Targets (54):
- Pde1c (Phosphodiesterase 1c)
- DEF8 (differentially expressed in FDCP 8 homolog)
- Mob2 (Mob2)
- sgg (shaggy)
- Echs1 (Enoyl-CoA hydratase, short chain 1)
- mtm (myotubularin)
- CG14511 (uncharacterized protein)
- RhoGAP18B (Rho GTPase activating protein at 18B)
- Gapdh2 (Glyceraldehyde 3 phosphate dehydrogenase 2)
- CG1529 (uncharacterized protein)
- Gprk2 (G protein-coupled receptor kinase 2)
- CG7889 (uncharacterized protein)
- CG31643 (uncharacterized protein)
- CG13560 (uncharacterized protein)
- CG4297 (uncharacterized protein)
- Tsp42Ed (Tetraspanin 42Ed)
- CG10321 (uncharacterized protein)
- RhoGAP18B-RD
- RluA-1 (RluA pseudouridine synthase 1)
- Vha100-2 (Vacuolar H[+] ATPase 100kD subunit 2)
- Pex1 (Peroxin 1)
- CG3744 (uncharacterized protein)
- CG13560-RA
- MED15 (Mediator complex subunit 15)
- MED14 (Mediator complex subunit 14)
- Graf (GTPase regulator associated with FAK)
- CG8089 (uncharacterized protein)
- jp (junctophilin)
- PNPase (Polynucleotide phosphorylase)
- Adsl (Adenylosuccinate lyase)
- CG9117 (uncharacterized protein)
- ome (omega)
- jdp (jdp)
- Rhau (RHAU helicase)
- mRpL3 (mitochondrial ribosomal protein L3)
- Vti1b (Vesicle transport through interaction with t-SNAREs 1b)
- cert (ceramide transfer protein)
- Gp150 (Gp150)
- Xrp1 (Xrp1)
- CG4975 (uncharacterized protein)
- Tsp42Ee (Tetraspanin 42Ee)
- AnxB11 (Annexin B11)
- CG1635 (uncharacterized protein)
- CG18549 (uncharacterized protein)
- CAP (CAP)
- Ugt37D1 (UDP-glycosyltransferase family 37 member D1)
- Gp150-RC
- hang (hangover)
- koko-RF
- RyR (Ryanodine receptor)
- Glo1 (Glyoxalase 1)
- CG4984 (uncharacterized protein)
- PEK (pancreatic eIF-2alpha kinase)
- RpS3A (Ribosomal protein S3A)

Transcription factor: Kah (Kahuli)
